# Breast_Chanrion08_80genes

Organism: Homo sapiens
Source: GeneSigDB
Tissue: Breast
Study organism: Human
Platform: Custom cDNA Array
Source paper: PMID 18347175, TableS4.21

Table S4.2 : List of predictive genes as defined by PAM (S4.1) and KNN (S4.2) analyses

Genes (38):
ZNF302 UBE4A NUDT2 OTUD7B PRC1 ASPM ITGBL1 MGAT1 LZTFL1 ASF1B RUBCN LY75 FCGBP PER3 AASDHPPT MMP1 RRM2 ZBTB44 PNRC2 PKIB UBE2C TK1 MARS1 SH3D19 TPX2
CACNB3 AUTS2 EPPK1 PCM1 CRIM1 KIF13B BTG2 STC2 FMO5 ITGB4 CREBL2 CCNB2 ARV1
